Organism: Homo sapiens
Source: miEAA, GO Annotations indirect mature

microRNAs (204):
hsa-miR-4740-3p, hsa-miR-4279, hsa-miR-16-5p, hsa-miR-6090, hsa-miR-6129, hsa-miR-30e-5p, hsa-miR-6769a-5p, hsa-miR-1247-3p, hsa-miR-3150b-3p, hsa-miR-4763-3p, hsa-miR-4784, hsa-miR-452-3p, hsa-miR-149-3p, hsa-miR-651-3p, hsa-miR-4716-5p, hsa-miR-302a-3p, hsa-miR-5698, hsa-miR-1321, hsa-miR-4712-3p, hsa-miR-766-3p, hsa-miR-203a-3p, hsa-miR-411-5p, hsa-miR-205-5p, hsa-miR-410-3p, hsa-miR-6883-5p,
hsa-miR-122-3p, hsa-miR-1249-5p, hsa-miR-423-5p, hsa-miR-147a, hsa-miR-1292-3p, hsa-miR-6511b-5p, hsa-miR-6842-5p, hsa-miR-608, hsa-miR-4735-5p, hsa-miR-3121-3p, hsa-miR-6501-5p, hsa-miR-661, hsa-miR-4533, hsa-miR-6808-5p, hsa-miR-4770, hsa-miR-510-3p, hsa-miR-452-5p, hsa-miR-4701-5p, hsa-miR-6130, hsa-miR-765, hsa-miR-4447, hsa-miR-192-5p, hsa-miR-30d-5p, hsa-miR-127-5p, hsa-miR-588,
hsa-miR-6782-5p, hsa-miR-4665-5p, hsa-miR-4497, hsa-miR-27b-3p, hsa-miR-30b-5p, hsa-miR-6750-5p, hsa-miR-4739, hsa-miR-128-3p, hsa-miR-92a-2-5p, hsa-miR-190a-3p, hsa-miR-15b-5p, hsa-miR-4692, hsa-miR-1303, hsa-miR-520c-3p, hsa-miR-20a-5p, hsa-miR-5007-3p, hsa-miR-6748-5p, hsa-miR-4728-5p, hsa-miR-98-5p, hsa-miR-181c-3p, hsa-miR-520f-3p, hsa-miR-6720-5p, hsa-miR-1250-3p, hsa-miR-1205, hsa-miR-21-5p,
hsa-miR-372-3p, hsa-miR-215-5p, hsa-miR-1275, hsa-miR-4328, hsa-miR-6849-3p, hsa-miR-5196-5p, hsa-miR-143-3p, hsa-miR-519d-3p, hsa-miR-30a-5p, hsa-miR-744-3p, hsa-miR-6870-5p, hsa-miR-520d-3p, hsa-miR-302e, hsa-miR-6825-5p, hsa-miR-5194, hsa-miR-4537, hsa-miR-4684-5p, hsa-miR-3158-5p, hsa-miR-6751-5p, hsa-miR-6803-5p, hsa-miR-6165, hsa-miR-93-5p, hsa-miR-148b-3p, hsa-miR-6752-5p, hsa-miR-520a-3p,
hsa-miR-140-3p, hsa-miR-548az-5p, hsa-miR-455-3p, hsa-miR-624-3p, hsa-miR-4710, hsa-miR-1277-5p, hsa-miR-224-5p, hsa-miR-106b-5p, hsa-miR-106a-5p, hsa-miR-27b-5p, hsa-miR-6516-5p, hsa-miR-654-5p, hsa-miR-302c-3p, hsa-miR-3163, hsa-miR-6893-5p, hsa-miR-625-5p, hsa-miR-6797-5p, hsa-miR-6835-5p, hsa-miR-5010-5p, hsa-miR-590-5p, hsa-miR-7106-5p, hsa-miR-7112-5p, hsa-miR-520e-3p, hsa-miR-4423-5p, hsa-miR-6133,
hsa-miR-889-3p, hsa-miR-204-5p, hsa-miR-17-3p, hsa-miR-155-5p, hsa-miR-335-3p, hsa-miR-3911, hsa-miR-4775, hsa-miR-3149, hsa-miR-4742-3p, hsa-miR-6822-5p, hsa-miR-4514, hsa-miR-508-5p, hsa-miR-423-3p, hsa-miR-6088, hsa-miR-373-3p, hsa-miR-3184-5p, hsa-miR-302b-3p, hsa-miR-302d-3p, hsa-miR-6512-3p, hsa-miR-1226-3p, hsa-miR-17-5p, hsa-miR-6127, hsa-miR-548t-5p, hsa-miR-520b-3p, hsa-miR-30c-5p,
hsa-miR-193b-5p, hsa-miR-7111-5p, hsa-miR-6841-3p, hsa-miR-4525, hsa-miR-4747-5p, hsa-miR-6499-3p, hsa-miR-6766-5p, hsa-miR-197-3p, hsa-miR-375-3p, hsa-miR-4722-5p, hsa-miR-1207-5p, hsa-miR-34a-5p, hsa-miR-940, hsa-miR-4756-5p, hsa-miR-526b-3p, hsa-miR-20b-5p, hsa-miR-4510, hsa-miR-6884-3p, hsa-miR-4779, hsa-miR-541-3p, hsa-miR-5011-5p, hsa-miR-484, hsa-miR-1249-3p, hsa-miR-6839-3p, hsa-miR-1914-3p,
hsa-miR-629-5p, hsa-miR-211-5p, hsa-miR-6811-5p, hsa-miR-6785-5p, hsa-miR-200b-3p, hsa-miR-4723-5p, hsa-miR-4651, hsa-miR-590-3p, hsa-miR-4472, hsa-miR-1252-5p, hsa-miR-6756-5p, hsa-miR-1229-3p, hsa-miR-942-5p, hsa-miR-153-5p, hsa-miR-1-3p, hsa-miR-487a-3p, hsa-miR-1184, hsa-miR-6832-5p, hsa-miR-4760-3p, hsa-miR-483-3p, hsa-miR-6738-5p, hsa-miR-7110-5p, hsa-miR-6734-5p, hsa-miR-4756-3p, hsa-miR-644a,
hsa-miR-938, hsa-miR-124-3p, hsa-miR-5681a, hsa-miR-6769b-5p

microRNA set: regulation of vesicle size (GO:0097494)
